Disease: hypermethioninemia
Species: Caenorhabditis elegans
Database: Alliance of Genome Resources disease annotations
Description: An amino acid metabolic disorder that involves an excess of the amino acid methionine, in the blood. This condition can occur when methionine is not broken down properly in the body.
Identifier: DOID:0050544
Synonyms: deficiency of methionine adenosyltransferase; Hepatic Methionine Adenosyltransferase Deficiency; Hypermethioninemia, Isolated Persistent; MAT1A-RELATED CONDITION; MAT DEFICIENCY; MAT I/III DEFICIENCY
Parent terms: is a amino acid metabolic disorder
Child terms with annotated genes: hypermethioninemia due to adenosine kinase deficiency (1); hypermethioninemia with deficiency of S-adenosylhomocysteine hydrolase (1)
Evidence codes: IEA electronic annotation

Associated genes (4):
- sams-4 (putative S-adenosylmethionine synthase 4): implicated via orthology, IEA based on MAT1A (Hsa)
- sams-3 (putative S-adenosylmethionine synthase 3): implicated via orthology, IEA based on MAT1A (Hsa)
- sams-5 (putative S-adenosylmethionine synthase 5): implicated via orthology, IEA based on MAT1A (Hsa)
- sams-1 (putative S-adenosylmethionine synthase 1): implicated via orthology, IEA based on MAT1A (Hsa)

Further genes annotated to more specific terms (2):
adk-1, ahcy-1
